Organism: Homo sapiens
Source: ChEA3 tissue library, circulatory
Content: genes co-expressed with the factor in samples of this tissue

Co-expressed genes (300):
EFCAB6, PUS7L, ZNF37BP, EFHC1, EFCAB3, ZDHHC15, SRD5A1, HTN1, CYP46A1, CCDC122, CCDC171, DDHD1, BCLAF3, NOPCHAP1, RP11-33B1.1, ZNF519, ARHGAP15, RPAP2, INTU, TMEM45A, SFT2D2, POU5F2, RP11-749H20.3, KCNV1, FRK,
MGAT4C, DELEC1, TEX9, ZNF480, NXNL2, POLR1HASP, ZNF471, AP002962.1, ATP9B, STK3, TEX35, CLN5, DENND1B, KIAA1328, BLOC1S6, MIPOL1, ZNF788P, TRAPPC3L, CFAP69, NEDD4, ODF2L, FAM228B, GOLGA2P5, ORC4, POTEC,
ZNF264, TMEM212, RP11-504P24.3, WHAMMP3, HELB, WDPCP, FCRL5, KPNA5, PPP2R2B, CCDC144A, CDKL5, TBC1D8B, PGBD2, CCDC7, ZNF37A, ZNF44, PCDHA4, ZNF529, ZNF280D, SPATA6L, CCDC169, KLF8, GABPB2, EYS, CYP4F11,
ZNF233, ZNF347, XRCC2, HTN3, ZSCAN30, MAGI2, FAM47E, ACSM2B, ATP10B, PTBP2, CCDC30, CYSLTR1, ZNF546, GPR155, FTO, PLEKHA5, ZNF439, ADAMTSL3, ABO, MTRFR, ZNF611, CATSPER2, PRDM5, ZNF506, TBC1D32,
CLEC4E, SERPINA10, PPM1A, TPH2, SYN3, LHFPL5, HLA-L, KANSL1L, SSBP2, FGF13, EPPIN, ASTN2, TMEM161B, ZNF441, FSIP2, UBN2, UNC13C, RDH16, AP3B2, PHC3, SPEF2, ZNF780B, ZNF224, ZBTB37, RP11-47I22.4,
B3GAT1, RASEF, MTO1, ASB4, BMS1P1, DOK6, TMEM182, NUDT16L2P, FAM241A, ZBTB20, RP11-153M7.3, TAC4, PURA, HLA-DQA1, KIAA2012, C2orf81, INO80D, MYSM1, ANKRD36BP2, TPRXL, LCLAT1, ASB3, MKLN1, FBXO15, RP11-536C10.3,
ZC3H11D, SLC35A3, CCDC125, FBXO25, MORC4, SPTLC3, RP5-1021I20.4, ADAM32, BRAF, C21orf91, ZBTB25, KLRD1, SMAD2, SCART1, REL, ZNF780A, RORA, SHISA9, ZNF670-ZNF695, TMC2, RP11-1023L17.1, LECT2, LNPEP, L2HGDH, N4BP2L2,
GALR1, NCOA2, RP11-455G16.1, TIGD1, PTGR2, KIAA0825, FBXL4, ASPA, DIP2C-AS1, ZNF383, SPP2, ANKRD10, CAPS2, LINC02898, ACSM2A, MBD5, TMOD2, CTD-2554C21.2, GLB1L3, ZDHHC17, PGM5P2, ALG10B, SHPRH, ZEB2, DSC2,
SETDB2, CYB5R4, SLFN12L, GADL1, AL023806.1, TBL1XR1, MMS22L, ERVW-1, PARP15, ZNF675, SOX5, ZNF141, CCDC66, CSMD3, SZT2, ALG11, ZFP82, STK33, ZNF891, SPATA6, AC073333.1, EBF1, VNN3P, CCDC148, CYP4V2,
RP11-646I6.3, RGMA, DPY19L2P2, PDE6A, RP11-386I23.1, ANKRD20A19P, CA5B, ZBTB44, IQCF3, CYB5R5, CTD-2311M21.2, CCDC144BP, GRIA1, BRWD1, SHC4, C4orf36, ZNF91, DYRK2, ZNF621, SYCP1, ZNF793, ZNF382, ZNF440, CC2D2B, TRIM4,
AKR1B15, ABCC9, RPS4XP5, KCNB1, ZNF680, IGFL4, UTS2B, ZNF655, AC024560.3, MUC20, S100PBP, ANKLE1, LASP1NB, DGCR5, TRAPPC6B, KMT2C, ASAH1, NAB1, AGO3, MFSD6, WFDC1, CHMP1B2P, DLEU1, GPATCH2L, PTAR1,
REPS2, ZNF90P1, ZNF154, ADH4, ACADSB, ZNF844, TTC34, SLC14A2, UGT1A7, RABGAP1L, SNX13, C4BPB, B4GALNT2, RALGAPA1, UGT1A1, SRGAP3, OLA1P3, NOTCH2NLA, GK5, PLGLB1, ZNF283, JAM2, WDFY2, SCAI, TMEM236

Transcription factor: ZNF736 (zinc finger protein 736)
